low-density lipoprotein particle binding
Homo sapiens, Harmonizome dataset GO Molecular Function Annotations 2025

Interacting selectively and non-covalently with a low-density lipoprotein particle, a lipoprotein particle that is rich in cholesterol esters and low in triglycerides, is typically composed of APOB100 and APOE, and has a density of 1.02-1.06 g/ml and a diameter of between 20-25 nm. (Gene Ontology, GO_0030169)

Link: http://amigo.geneontology.org/amigo/term/GO:0030169
Set type: molecular function
Association: gene-molecular function associations from curated gene annotations
Measurement: association by literature curation

Genes (17):
- STAB1 (stabilin 1)
- PLTP (phospholipid transfer protein)
- STAB2 (stabilin 2)
- COLEC12 (collectin subfamily member 12)
- PCSK9 (proprotein convertase subtilisin/kexin type 9)
- SCARB1 (scavenger receptor class B member 1)
- CD36 (CD36 molecule (CD36 blood group))
- CDH13 (cadherin 13)
- TREM2 (triggering receptor expressed on myeloid cells 2)
- SORL1 (sortilin related receptor 1)
- MSR1 (macrophage scavenger receptor 1)
- LDLR (low density lipoprotein receptor)
- THBS1 (thrombospondin 1)
- SAMD1 (sterile alpha motif domain containing 1)
- CSRP1 (cysteine and glycine rich protein 1)
- SCARF1 (scavenger receptor class F member 1)
- LIPC (lipase C, hepatic type)
